Disease: neuronopathy, distal hereditary motor, autosomal recessive 8
Species: Homo sapiens
Database: GenCC gene-disease validity submissions
Identifier: MONDO:0030055

Genes (1):
- SORD (sorbitol dehydrogenase): moderate (autosomal recessive, Ambry Genetics); strong (autosomal recessive, Labcorp Genetics (formerly Invitae)) PMID:32367058; strong (autosomal recessive, PanelApp Australia) PMID:32367058; supportive (autosomal recessive, Orphanet) PMID:32367058 PMID:36943151
